Transcription factor: ARHGAP35 (Rho GTPase activating protein 35)
Species: Homo sapiens
Database: ChEA3 tissue library, innate immunity
Content: genes co-expressed with the factor in samples of this tissue

Co-expressed genes (300):
PIP4K2B, USP22, TTC3, RBFOX2, AGAP1, NUDT3, KIF3C, RAB6B, SYT13, ST8SIA2, ANK2, CTNND2, SV2A, DPYSL3, KIF5C, CRMP1, KIF5A, SEPTIN3, SEMA6A, SOBP, ZIC1, DLG5, DPYSL5, NAP1L3, SNAP91,
MAP6, TMEM178B, ZFYVE9, CBX1, ADCY1, TUB, KIAA1549L, SCN3B, MAGI1, MSL1, CASTOR3P, CHL1, CASK, DCX, DCLK2, DPP10, PNMA2, BSN, SYT11, FNBP1L, PTPRD, KCNQ2, ADGRB3, TCAF1, SDK1,
SPTBN1, GNAO1, NMNAT2, PRRC2B, KIAA1549, PAK3, PCDHGB6, ABI2, PGAP4, CACNA2D1, EFNB3, KIF26B, ZNF532, STOX2, NREP, SLC17A6, RGMB, MAPT, AP2B1, PRR36, MAPK10, NOVA1, ZNF536, DLG2, GRIA1,
ROBO1, EBF2, POU3F3, TUBB2B, CD24, NEO1, MORN4, NCAN, CNTN1, RGS8, FGF11, IRX2, SBK1, RP11-382A20.3, DZIP1, RP3-403A15.5, KIF1A, AUTS2, PSD2, PEG3, CLIP3, SLAIN1, MAP2, TMOD2, NOL4,
CLSTN1, PKIA, NRXN1, GRIA4, WASF3, ATCAY, CXADR, KIAA0408, ROBO2, NYAP1, MEX3A, FEZ1, JPH4, FAM171A1, PPFIA2, RAB3C, GPRASP2, CASD1, GNG2, TFAP2B, NRCAM, NSG2, SALL2, SHC3, DDAH1,
ZIC4, MEGF10, ELAVL2, NLGN3, NCAM2, PNMA8A, GPM6A, ABAT, ADGRB2, VANGL2, MCF2L, KLHDC8A, DACH1, CPE, NDRG4, ATP1A3, FHOD3, KIF3A, MYH10, EBF3, RCOR2, DNER, GPM6B, B3GALNT1, CSRNP3,
PAK5, POU3F2, PCDH10, LMTK3, SOX11, DCLK1, GRIK5, L1CAM, SOX9, CACHD1, GRIA2, NLGN4X, SERTAD4, CPLX2, GOLGA2P10, UBE2QL1, ARHGAP21, REEP1, SYT1, TMEM35A, ADGRL2, APLP1, MAP9, CDK5R1, PTPRN2,
SLC35F1, PTPRF, ZNF521, PFN2, POU4F1, ZNF853, IL17RD, BCL9, MN1, ZNF711, PLPPR4, MEGF8, KAZN, RBFOX1, NCKAP1, ASXL3, FAM171B, ABCA3, NOVA2, APBA2, SNCAIP, ARK2C, PCDHB2, HTATSF1, ADGRL3,
JAM2, ZNF423, NPAS3, PTPN11, SORBS1, LMX1B, GPRASP1, DPYSL4, SCN3A, WNT3, INA, IGDCC4, PAX3, NBEA, GRIA3, WNK2, B4GAT1, ARHGEF25, NAPB, NUDT11, RUNX1T1, SHROOM2, PAFAH1B1, KIF21A, DLG3,
MAGI3, CORO2B, NFASC, MPP2, TRIM2, SMARCC2, TMEFF1, NR2F2, LRP4, PAM, TRIM67, CDH2, VAT1L, TRIM9, CTNNA2, PDZRN3, ADCYAP1, SIX2, SCD5, APC2, ARFGEF3, NRXN2, AKAP6, NKAIN1, CCDC184,
NRG3, CRB2, CACNG4, FMN2, CADPS, IFT140, TMTC4, RALGPS1, TMEM132C, SOX2, BRSK2, RFX4, FAT3, FAM168A, POU3F4, MARK1, MLLT11, DAB2IP, SCRN1, FRRS1L, PCDHGB4, UNC5D, TP53BP1, MBOAT2, STMN2,
ADCY5, ZIC3, OLFM1, SCAMP1, C14orf132, PPP2R2B, DAB1, TOX3, SRCIN1, PHYHIPL, PJA1, QKI, PCDHGB7, RAB3A, GRIN2B, CNR1, MYT1L, SCN2A, CSPG5, EPB41L4B, ADCYAP1R1, PARD3B, LRATD1, STK39, SCHIP1
